Organism: Homo sapiens
Source: Gene Ontology annotations
Aspect: molecular function
Evidence codes: IBA biological aspect of ancestor; IEA electronic annotation; IMP mutant phenotype; NAS non-traceable author statement; TAS traceable author statement

Genes annotated directly (1):
- FCSK (fucose kinase): enables, NAS PMID:12056818; IMP PMID:30503518; TAS; IEA; 1 more

GO term: fucokinase activity
Catalysis of the reaction: L-fucose + ATP = beta-L-fucose 1-phosphate + ADP + 2 H+.
Identifier: GO:0050201
Parent terms: is a kinase activity; is a phosphotransferase activity, alcohol group as acceptor
